# Epithelioid Sarcoma

Organism: Homo sapiens
Source: miEAA, HMDD precursor

microRNAs (4):
hsa-mir-182, hsa-mir-206, hsa-mir-381, hsa-mir-671
